GO term: positive regulation of membrane protein ectodomain proteolysis
Species: Canis lupus familiaris
Database: Gene Ontology annotations
Description: Any process that activates or increases the frequency, rate or extent of membrane protein ectodomain peptidolysis.
Identifier: GO:0051044
Synonyms: up regulation of membrane protein ectodomain proteolysis; up-regulation of membrane protein ectodomain proteolysis; upregulation of membrane protein ectodomain proteolysis
Parent terms: is a positive regulation of protein catabolic process; is a positive regulation of proteolysis; is a regulation of membrane protein ectodomain proteolysis
Regulates: positively regulates membrane protein ectodomain proteolysis
Aspect: biological process
Evidence codes: IBA biological aspect of ancestor; IEA electronic annotation

Genes annotated directly (1):
- TNFRSF1B (TNF receptor superfamily member 1B): involved in, IBA; IEA

Genes annotated directly: involved in, IEA (8):
- APOE (apolipoprotein E)
- IL1B (interleukin 1 beta)
- NRDC (nardilysin convertase)
- TNF (tumor necrosis factor)
- SNX9 (sorting nexin 9)
- IFNG (interferon gamma)
- ADAM8 (ADAM metallopeptidase domain 8)
- ADRA2A (adrenoceptor alpha 2A)
